# Cap-D3 (Chromosome associated protein D3)

Organism: Drosophila melanogaster
Source: TFLink, small- and large-scale evidence

Targets (6):
Gpo2 SerT Balat TER94 Rev1 CG3402
